LEVOFLOXACIN
Homo sapiens, Probes & Drugs

Targets (24):
- GYRA: biochemical pActivity 4.28
- GYRB: modulator
- KDM4E (lysine demethylase 4E): biochemical pActivity 4.95
- PARC: inhibitor
- POLB (DNA polymerase beta): biochemical pActivity 4.25
- RCE1 (Ras converting CAAX endopeptidase 1): biochemical pActivity 4.39
- REP: biochemical pActivity 5.12
- SKA: biochemical pActivity 5.81
- SLC47A1 (solute carrier family 47 member 1): cellular pActivity 4.75
- TUBA1A (tubulin alpha 1a): biochemical pActivity 4.95
- TUBA1B (tubulin alpha 1b): biochemical pActivity 4.95
- TUBA1C (tubulin alpha 1c): biochemical pActivity 4.95
- TUBA3C (tubulin alpha 3c): biochemical pActivity 4.95
- TUBA3E (tubulin alpha 3e): biochemical pActivity 4.95
- TUBA4A (tubulin alpha 4a): biochemical pActivity 4.95
- TUBB (tubulin beta class I): biochemical pActivity 4.95
- TUBB1 (tubulin beta 1 class VI): biochemical pActivity 4.95
- TUBB2A (tubulin beta 2A class IIa): biochemical pActivity 4.95
- TUBB2B (tubulin beta 2B class IIb): biochemical pActivity 4.95
- TUBB3 (tubulin beta 3 class III): biochemical pActivity 4.95
- TUBB4A (tubulin beta 4A class IVa): biochemical pActivity 4.95
- TUBB4B (tubulin beta 4B class IVb): biochemical pActivity 4.95
- TUBB6 (tubulin beta 6 class V): biochemical pActivity 4.95
- TUBB8 (tubulin beta 8 class VIII): biochemical pActivity 4.95
